Phenotype: decreased glucagon secretion
Species: Mus musculus
Database: Mouse Genome Informatics, Mammalian Phenotype annotations of single-gene genotypes
Description: reduction in the production or release of this hormone secreted by the alpha cells of the islets of Langerhans; it normally plays a role in regulation of blood glucose concentration, ketone metabolism, and other biochemical and physiological processes
Identifier: MP:0002711
Synonyms: reduced glucagon secretion
Parent terms: is a abnormal glucagon secretion

Genes whose perturbation gives this phenotype (9):
- Chrm3 (cholinergic receptor, muscarinic 3, cardiac): Chrm3<tm1Jwe>/Chrm3<tm1Jwe> PMID:15220195
- Pcsk2 (proprotein convertase subtilisin/kexin type 2): Pcsk2<tm1Dfs>/Pcsk2<tm1Dfs> PMID:9192619; Pcsk2<tm1Dfs>/Pcsk2<tm1Dfs> PMID:24456331
- Snap25 (synaptosomal-associated protein 25): Snap25<Bdr>/Snap25<+> PMID:17283335
- Cacna1e (calcium channel, voltage-dependent, R type, alpha 1E subunit): Cacna1e<tm1.1Tsch>/Cacna1e<tm1.1Tsch> PMID:15777780
- Dbh (dopamine beta hydroxylase): Dbh<tm1Rpa>/Dbh<tm1Rpa> PMID:12959968
- Nkx2-2 (NK2 homeobox 2): Nkx2-2<tm1Jlr>/Nkx2-2<tm1Jlr> PMID:9584121
- Kcnj11 (potassium inwardly rectifying channel, subfamily J, member 11): Kcnj11<tm1Sse>/Kcnj11<tm1Sse> PMID:11319559; Kcnj11<Y12stop>/Kcnj11<Y12stop> PMID:17503968
- Il6 (interleukin 6): Il6<tm1Kopf>/Il6<tm1Kopf> PMID:18719127
- Gper1 (G protein-coupled estrogen receptor 1): Gper1<tm1.1Lmlf>/Gper1<tm1.1Lmlf> PMID:18845638
